Organism: Homo sapiens
Source: miEAA, GO Annotations indirect mature

microRNAs (1):
hsa-miR-148b-3p

microRNA set: L-DOPA receptor activity (GO:0035643)
